Organism: Homo sapiens
Source: PathWhiz, Enrichment Map gene sets

Genes (4):
- CYP2C19 (cytochrome P450 family 2 subfamily C member 19)
- CYP1A2 (cytochrome P450 family 1 subfamily A member 2)
- CYP3A4 (cytochrome P450 family 3 subfamily A member 4)
- CYP2D6 (cytochrome P450 family 2 subfamily D member 6 (gene/pseudogene))

Pathway: Clomipramine Metabolism Pathway
Identifier: PW000615
